# RNA strand-exchange activity

Organism: Escherichia coli K-12
Source: Gene Ontology annotations
Aspect: molecular function
Evidence codes: IBA biological aspect of ancestor; IDA direct assay; IEA electronic annotation

Facilitates the displacement of one strand of an RNA-RNA duplex and its replacement with a different strand of higher complementarity.

Genes annotated directly (1):
- proQ (RNA chaperone ProQ): enables, IDA PMID:21381725; IEA; IBA

Identifier: GO:0034057
Parent terms: is a double-stranded RNA binding; is a single-stranded RNA binding
